AMOT (Homo sapiens): relations recorded in curated interaction databases

AMOT interacts with ACAD11 (IntAct/BioGRID) [PMID 24366813]; ACE2 (BioGRID) [PMID 36057605]; ACTA1 (BioGRID) [PMID 24106267]; ACTB (BioGRID) [PMID 24225952]; ALMS1 (IntAct/BioGRID) [PMID 24255178, 34079125]; ALOX5 (IntAct/BioGRID) [PMID 28514442, 33961781]; AMOTL1 (IntAct/DIP/BioGRID) [PMID 19615732, 24255178, 24366813, 24981860, 25751139, 34079125]; AMOTL2 (IntAct/DIP/BioGRID) [PMID 16678097, 24255178, 25751139, 32296183]; ANKRD26 (IntAct/BioGRID) [PMID 24255178, 34079125]; ANKRD28 (BioGRID) [PMID 34079125]; ANKRD52 (BioGRID) [PMID 34079125]; AP1M1 (BioGRID) [PMID 32296183]; APC (BioGRID) [PMID 34079125]; APP (BioGRID) [PMID 21832049]; AQP1 (BioGRID) [PMID 32296183]; ARHGAP17 (IntAct/BioGRID) [PMID 16678097, 21481793]; ARHGAP24 (BioGRID) [PMID 36168627]; ARL13B (BioGRID) [PMID 35844135]; ATF1 (BioGRID) [PMID 25192599]; ATP6V0D2 (BioGRID) [PMID 33961781]; ATXN3 (BioGRID) [PMID 30455355]; AURKB (BioGRID) [PMID 23443559]; AXIN2 (BioGRID) [PMID 32296183]; BAG2 (BioGRID) [PMID 33961781]; BAG3 (IntAct/BioGRID) [PMID 19615732, 25036637].
AMOT interacts with BAP1 (BioGRID) [PMID 35446349]; BCOR (IntAct/BioGRID) [PMID 27505670]; BIRC3 (BioGRID) [PMID 30948266]; BIRC6 (BioGRID) [PMID 34079125]; BRAF (BioGRID) [PMID 34079125]; C11orf52 (BioGRID) [PMID 34079125]; C1orf216 (IntAct/BioGRID) [PMID 25416956, 31515488, 32296183]; CALM1 (BioGRID) [PMID 35271311]; CALM2 (BioGRID) [PMID 35271311]; CALM3 (BioGRID) [PMID 35271311]; CAMSAP2 (BioGRID) [PMID 34079125]; CAMSAP3 (BioGRID) [PMID 34079125]; CAPN3 (IntAct/BioGRID) [PMID 23414517]; CAPZB (BioGRID) [PMID 35271311]; CCDC138 (BioGRID) [PMID 34079125]; CCDC14 (BioGRID) [PMID 34079125]; CCDC18 (BioGRID) [PMID 34079125]; CCDC77 (BioGRID) [PMID 34079125]; CCDC8 (BioGRID) [PMID 24711643]; CCDC85C (DIP) [PMID 25751139]; CCNF (BioGRID) [PMID 36114006]; CCP110 (BioGRID) [PMID 34079125]; CCSER2 (BioGRID) [PMID 34079125]; CD151 (BioGRID) [PMID 35271311]; CDC34 (BioGRID) [PMID 29564676].
AMOT interacts with CDH11 (BioGRID) [PMID 25466890]; CDKN1A (BioGRID) [PMID 23443559]; CENPJ (BioGRID) [PMID 34079125]; CEP128 (IntAct/BioGRID) [PMID 26638075]; CEP131 (BioGRID) [PMID 34079125]; CEP152 (BioGRID) [PMID 34079125]; CEP192 (BioGRID) [PMID 34079125]; CEP250 (BioGRID) [PMID 23443559]; CEP350 (BioGRID) [PMID 34079125]; CEP55 (BioGRID) [PMID 34079125]; CEP72 (BioGRID) [PMID 34079125]; CEP76 (BioGRID) [PMID 23443559]; CEP85 (BioGRID) [PMID 34079125]; CEP97 (BioGRID) [PMID 34079125]; CFTR (IntAct) [PMID 36012204]; CGN (BioGRID) [PMID 34079125]; CHORDC1 (BioGRID) [PMID 34079125]; CLIP1 (IntAct/BioGRID) [PMID 24255178]; CNTROB (IntAct/BioGRID) [PMID 24255178, 34079125]; COPS5 (IntAct) [PMID 18850735]; CRYBG3 (BioGRID) [PMID 34079125]; CSPP1 (BioGRID) [PMID 34079125]; CTDP1 (IntAct/BioGRID) [PMID 31240132]; CTNNB1 (IntAct/BioGRID) [PMID 24255178]; CTTN (BioGRID) [PMID 24981860, 35271311].
AMOT interacts with CUL3 (IntAct/BioGRID) [PMID 21145461]; CXADR (BioGRID) [PMID 34079125]; CYLD (BioGRID) [PMID 31762063, 34079125]; DAP3 (IntAct/BioGRID) [PMID 24981860]; DISC1 (BioGRID) [PMID 32296183]; DLG1 (IntAct/BioGRID) [PMID 19615732]; DLG5 (BioGRID) [PMID 34079125]; DNMBP (BioGRID) [PMID 34079125]; DVL2 (BioGRID) [PMID 34299191]; DYNLL1 (IntAct/BioGRID) [PMID 19615732, 24255178, 24366813, 27173435, 33961781, 35271311]; DYNLL2 (IntAct/BioGRID) [PMID 19615732, 24366813, 27173435, 33961781, 35271311]; EGLN3 (IntAct/BioGRID) [PMID 26972000]; ENTR1 (BioGRID) [PMID 34079125]; EP300 (BioGRID) [PMID 33742100]; ERC1 (BioGRID) [PMID 34079125]; ERCC6L (BioGRID) [PMID 34079125]; EWSR1 (BioGRID) [PMID 24999758]; FAM168A (BioGRID) [PMID 33961781]; FAM193A (BioGRID) [PMID 34079125]; FBXO2 (BioGRID) [PMID 33961781]; FBXO6 (BioGRID) [PMID 22268729]; FBXO7 (BioGRID) [PMID 27503909]; FHL2 (BioGRID) [PMID 32296183]; FKBP15 (BioGRID) [PMID 34079125]; FNDC3A (BioGRID) [PMID 32963011].
AMOT interacts with FOXK1 (IntAct/BioGRID) [PMID 19615732]; FOXK2 (IntAct/BioGRID) [PMID 19615732]; FUS (BioGRID) [PMID 25192599]; GARRE1 (BioGRID) [PMID 34079125]; GATA4 (BioGRID) [PMID 35182466]; GLDC (BioGRID) [PMID 34244482]; HAUS2 (BioGRID) [PMID 23443559]; HDAC1 (BioGRID) [PMID 34709266]; HECTD1 (BioGRID) [PMID 34079125]; HECW2 (BioGRID) [PMID 27498087]; HEXIM1 (IntAct/BioGRID) [PMID 24981860, 29845934]; HNF4A (BIND) [PMID 14988562]; HOXA1 (BioGRID) [PMID 32296183]; HPCAL1 (BioGRID) [PMID 32296183]; HSPA1A (BioGRID) [PMID 33961781]; HSPA1B (BioGRID) [PMID 33961781]; HSPA7 (BioGRID) [PMID 33961781]; IFFO1 (BioGRID) [PMID 34079125]; IFT74 (BioGRID) [PMID 34079125]; IKBKG (IntAct/BioGRID) [PMID 30561431]; ITCH (BioGRID) [PMID 22385262, 23564455, 24101513]; JCAD (BioGRID) [PMID 34079125]; JUN (IntAct) [PMID 25609649]; KCNK3 (IntAct) [PMID 36012204]; KDF1 (BioGRID) [PMID 32239614].
AMOT interacts with KDM1A (BioGRID) [PMID 34709266]; KIAA0753 (BioGRID) [PMID 34079125]; KIAA1328 (BioGRID) [PMID 32296183]; KIAA1549 (BioGRID) [PMID 34079125]; KIAA1671 (BioGRID) [PMID 34079125]; KIF14 (BioGRID) [PMID 34079125]; KIF15 (BioGRID) [PMID 34079125]; KIF16B (BioGRID) [PMID 34079125]; KIF7 (BioGRID) [PMID 34079125]; KRT14 (BioGRID) [PMID 32296183]; KRT15 (IntAct/BioGRID) [PMID 25416956, 31515488, 32296183]; KRT16 (BioGRID) [PMID 32296183]; KRT19 (BioGRID) [PMID 32296183, 34079125]; KRT24 (BioGRID) [PMID 32296183]; KRT27 (BioGRID) [PMID 32296183]; KRT31 (IntAct/BioGRID) [PMID 25416956, 32296183]; KRT34 (BioGRID) [PMID 32296183]; KRT36 (BioGRID) [PMID 32296183]; KRT75 (BioGRID) [PMID 32296183]; LARP7 (BioGRID) [PMID 29845934]; LATS1 (IntAct/DIP/BioGRID) [PMID 24101513, 24255178, 24366813, 25751139, 30266805, 32292505 and 1 more]; LATS2 (DIP/BioGRID) [PMID 24101513, 24106267, 24225952, 24255178, 25751139, 30266805]; LCE1D (BioGRID) [PMID 32296183]; LCK (BioGRID) [PMID 34079125]; LIMD1 (BioGRID) [PMID 34079125].
AMOT interacts with LIN7A (IntAct/BioGRID) [PMID 19615732]; LIN7C (IntAct/BioGRID) [PMID 19615732, 24366813]; LMNB2 (BioGRID) [PMID 32296183]; LMO4 (IntAct/BioGRID) [PMID 25416956]; LONP2 (IntAct/BioGRID) [PMID 19615732]; LRRK2 (IntAct) [PMID 31046837]; LURAP1 (IntAct/BioGRID) [PMID 25416956, 31515488, 32296183, 33961781]; LUZP4 (BioGRID) [PMID 25662211]; LZTS1 (BioGRID) [PMID 32296183]; LZTS2 (BioGRID) [PMID 34079125]; MAGEA4 (IntAct/BioGRID) [PMID 25416956, 26186194, 28514442, 31515488, 32296183, 33961781]; MAGI1 (BioGRID/HPRD) [PMID 16043488, 34079125]; MAP4K4 (BioGRID) [PMID 34079125]; MAPK3 (BioGRID) [PMID 24722188]; MED4 (IntAct/BioGRID) [PMID 25281560, 25416956, 32296183, 33961781]; MEOX2 (BioGRID) [PMID 32296183]; METTL17 (BioGRID) [PMID 24981860]; MIA3 (BioGRID) [PMID 34079125]; MIS18A (BioGRID) [PMID 32296183]; MLH1 (BioGRID) [PMID 17148452, 33961781]; MOB1A (IntAct/BioGRID) [PMID 24255178]; MPDZ (IntAct/BioGRID) [PMID 16678097, 19615732, 24255178, 33961781, 34079125]; MPHOSPH9 (BioGRID) [PMID 34079125]; MPP7 (IntAct/BioGRID) [PMID 16678097, 19615732, 24255178]; MRPS10 (IntAct/BioGRID) [PMID 24981860].
AMOT interacts with MRPS2 (IntAct/BioGRID) [PMID 24981860]; MRPS23 (IntAct/BioGRID) [PMID 24981860]; MRPS24 (IntAct/BioGRID) [PMID 24981860]; MRPS28 (IntAct/BioGRID) [PMID 24981860]; MRPS31 (IntAct/BioGRID) [PMID 24981860]; MRPS9 (IntAct/BioGRID) [PMID 24981860]; MTCL1 (IntAct/BioGRID) [PMID 24255178]; MYBPC1 (IntAct/BioGRID) [PMID 23414517]; MYBPC2 (IntAct/BioGRID) [PMID 23414517]; MYC (BioGRID) [PMID 35013218]; MYOM3 (IntAct/BioGRID) [PMID 23414517]; N4BP2 (BioGRID) [PMID 34079125]; NAGK (BioGRID) [PMID 33961781]; NAV1 (BioGRID) [PMID 34079125]; NBEAL2 (IntAct) [PMID 29187380]; NBR1 (BioGRID) [PMID 34079125]; NDC80 (IntAct/BioGRID) [PMID 24981860, 34079125]; NEDD4 (BioGRID) [PMID 22385262, 33961781]; NEDD4L (IntAct/BioGRID) [PMID 19615732, 24981860, 25633977, 34284061]; NEK9 (BioGRID) [PMID 34079125]; NF2 (IntAct/BioGRID) [PMID 19615732, 21481793, 23414517, 24366813, 24981860, 26045165 and 5 more]; NFKBIA (BioGRID) [PMID 32391793]; NIN (IntAct/BioGRID) [PMID 19615732, 34079125]; NIPSNAP1 (IntAct/BioGRID) [PMID 24255178]; NIPSNAP2 (IntAct/BioGRID) [PMID 24255178].
AMOT interacts with NTAQ1 (IntAct/BioGRID) [PMID 25416956, 32296183]; NUFIP2 (BioGRID) [PMID 32296183]; OBI1 (BioGRID) [PMID 34079125]; OFD1 (IntAct/BioGRID) [PMID 24255178, 34079125]; PALS1 (IntAct/BioGRID) [PMID 16678097, 19615732, 21481793, 24255178, 24366813, 28514442 and 2 more]; PARD3 (BioGRID) [PMID 16678097, 34079125]; PATJ (IntAct/BioGRID) [PMID 16678097, 21481793, 24255178, 34079125]; PBLD (BioGRID) [PMID 32296183]; PCNT (BioGRID) [PMID 34079125]; PDHA1 (IntAct/BioGRID) [PMID 29128334]; PHF20L1 (BioGRID) [PMID 33961781]; PHF21A (BioGRID) [PMID 34709266]; PIBF1 (BioGRID) [PMID 32296183, 34079125]; PIK3C2A (IntAct/BioGRID) [PMID 23414517]; PIN1 (IntAct/BioGRID) [PMID 25416956, 32296183]; PKHD1 (BioGRID) [PMID 16678097, 34079125]; PLEKHG1 (BioGRID) [PMID 34079125]; PLG (HPRD) [PMID 11257124]; PPFIA1 (IntAct/BioGRID) [PMID 24255178]; PPP1CA (DIP) [PMID 25751139]; PPP1R13B (BioGRID) [PMID 34079125]; PPP6R1 (BioGRID) [PMID 34079125]; PRKAA1 (DIP) [PMID 25751139]; PRKAA2 (IntAct/BioGRID) [PMID 20562859, 32296183]; PRKAG1 (DIP) [PMID 25751139].
AMOT interacts with PRKCI (IntAct/BioGRID) [PMID 24255178]; PRKN (BioGRID) [PMID 24244333, 35987950]; PTEN (BioGRID) [PMID 21532586, 31685992]; PTPA (IntAct/BioGRID) [PMID 25416956, 31515488, 32296183]; PTPN13 (BioGRID) [PMID 34079125]; PTPN14 (DIP/BioGRID) [PMID 22948661, 25751139, 27432908, 32296183, 34079125]; PTPN21 (BioGRID) [PMID 27432908]; RAB35 (IntAct/BioGRID) [PMID 24255178]; RAB3IL1 (IntAct/BioGRID) [PMID 26186194, 28514442, 33961781]; RASSF8 (IntAct/BioGRID) [PMID 24255178, 34079125]; RBCK1 (IntAct/BioGRID) [PMID 30561431]; RBM48 (BioGRID) [PMID 32296183]; RCHY1 (BioGRID) [PMID 34091597]; RCOR1 (BioGRID) [PMID 34709266]; RIF1 (IntAct/BioGRID) [PMID 24366813]; RNF123 (BioGRID) [PMID 29676528]; RNF146 (BioGRID) [PMID 27521426]; RNF166 (IntAct/BioGRID) [PMID 26186194, 28514442]; RNF4 (BioGRID) [PMID 29180619]; RNF43 (BioGRID) [PMID 34702444]; RTCA (BioGRID) [PMID 33961781]; RUFY1 (BioGRID) [PMID 36282215]; SART3 (BioGRID) [PMID 24984263]; SAV1 (IntAct/BioGRID) [PMID 24255178, 30266805]; SCLT1 (IntAct/BioGRID) [PMID 19615732].
AMOT interacts with SCYL2 (BioGRID) [PMID 34079125]; SEC16A (BioGRID) [PMID 34079125]; SEPTIN1 (IntAct/BioGRID) [PMID 25416956, 31515488, 32296183]; SFN (IntAct/BioGRID) [PMID 36931259]; SIPA1L1 (BioGRID) [PMID 34079125]; SIPA1L2 (BioGRID) [PMID 34079125]; SIPA1L3 (BioGRID) [PMID 34079125]; SIRT6 (BioGRID) [PMID 34244565]; SKA1 (BioGRID) [PMID 34079125]; SLIRP (BioGRID) [PMID 32296183]; SLMAP (BioGRID) [PMID 34079125]; SMC1A (IntAct/BioGRID) [PMID 23414517]; SMG7 (BioGRID) [PMID 34079125]; SNAPC5 (IntAct/BioGRID) [PMID 25416956, 32296183]; SOCS6 (IntAct/BioGRID) [PMID 23414517]; SPAG5 (BioGRID) [PMID 34079125]; SPICE1 (IntAct/BioGRID) [PMID 24255178, 34079125]; SQSTM1 (BioGRID) [PMID 34079125]; SSX2IP (BioGRID) [PMID 34079125]; STAU1 (BioGRID) [PMID 36232890]; STK4 (BioGRID) [PMID 30266805]; STXBP4 (BioGRID) [PMID 34079125]; TANK (IntAct/BioGRID) [PMID 30561431]; TBK1 (BioGRID) [PMID 34079125]; TCHP (BioGRID) [PMID 34079125].
AMOT interacts with TEAD1 (DIP) [PMID 25751139]; TEAD2 (DIP) [PMID 25751139]; TEAD3 (DIP) [PMID 25751139]; TFCP2 (BioGRID) [PMID 31501420]; THRA (IntAct/BioGRID) [PMID 23414517]; TJP1 (BioGRID) [PMID 34079125]; TJP2 (BioGRID) [PMID 34079125]; TNIP2 (IntAct/BioGRID) [PMID 27609421, 30561431]; TNKS (BioGRID) [PMID 27521426]; TNKS2 (BioGRID) [PMID 27521426]; TNRC6A (BioGRID) [PMID 34079125]; TNRC6B (BioGRID) [PMID 34079125]; TP53BP2 (IntAct/DIP/BioGRID) [PMID 24255178, 25751139, 34079125]; TRIM14 (BioGRID) [PMID 29053956]; TRIM67 (BioGRID) [PMID 36215168]; TTN (IntAct/BioGRID) [PMID 23414517]; UBC (BioGRID) [PMID 16196087, 34642328]; UBE2O (BioGRID) [PMID 36273042]; UBR4 (BioGRID) [PMID 34079125]; UIMC1 (IntAct/BioGRID) [PMID 19615732]; UNC119 (IntAct/BioGRID) [PMID 25416956, 31515488, 32296183]; USP11 (IntAct/BioGRID) [PMID 19615732]; USP42 (IntAct/BioGRID) [PMID 19615732]; USP9X (BioGRID) [PMID 27462448, 28720576]; VASP (BioGRID) [PMID 22939629].
AMOT interacts with WASHC2A (BioGRID) [PMID 34079125]; WASHC2C (BioGRID) [PMID 34079125]; WBP2 (DIP) [PMID 25751139]; WDCP (BioGRID) [PMID 34079125]; WDR45 (BioGRID) [PMID 34079125]; WDR62 (BioGRID) [PMID 34079125]; WWC1 (IntAct/BioGRID) [PMID 24255178, 24366813, 28720576, 33961781]; WWOX (BioGRID) [PMID 24550385, 30619736]; WWP1 (BioGRID) [PMID 33961781]; WWP2 (IntAct/BioGRID) [PMID 25071155, 26186194, 28514442, 31048545, 33961781]; WWTR1 (IntAct/BioGRID) [PMID 20972459, 26186194, 33961781]; XPR1 (IntAct/BioGRID) [PMID 24255178]; YAP1 (IntAct/DIP/BioGRID) [PMID 19615732, 22385262, 23564455, 24101513, 24106267, 24225952 and 10 more]; YWHAB (IntAct/BioGRID) [PMID 36931259]; YWHAE (DIP) [PMID 25751139]; YWHAG (IntAct/BioGRID) [PMID 24101513, 36931259]; YWHAH (IntAct/DIP/BioGRID) [PMID 25751139, 36931259]; ZYX (BioGRID) [PMID 34079125].
AMOT is in a complex with AMOTL1 (CORUM) [PMID 16678097]; AMOTL2 (CORUM) [PMID 16678097]; ARHGAP17 (CORUM) [PMID 16678097]; CAPZA1 (CORUM) [PMID 16678097]; CAPZB (CORUM) [PMID 16678097]; CD2AP (CORUM) [PMID 16678097]; CDH11 (CORUM) [PMID 25466890]; CTNNB1 (CORUM) [PMID 25466890]; CTNND1 (CORUM) [PMID 25466890]; MPDZ (CORUM) [PMID 16678097]; MPP7 (CORUM) [PMID 16678097]; PALS1 (CORUM) [PMID 16678097]; PATJ (CORUM) [PMID 16678097]; SH3KBP1 (CORUM) [PMID 16678097].